gluconolactonase activity
Drosophila melanogaster, Gene Ontology annotations

Catalysis of the reaction: D-glucono-1,5-lactone + H2O = D-gluconate.

Identifier: GO:0004341
Parent terms: is a carboxylic ester hydrolase activity
Aspect: molecular function
Evidence codes: IBA biological aspect of ancestor; IEA electronic annotation

Genes annotated directly (2):
- regucalcin (regucalcin): enables, IEA; IBA
- smp-30 (Senescence marker protein-30): enables, IEA; IBA
